enteric nervous system development
Homo sapiens, Harmonizome dataset GO Biological Process Annotations 2023

The process whose specific outcome is the progression of the enteric nervous system over time, from its formation to the mature structure. The enteric nervous system is composed of two ganglionated neural plexuses in the gut wall which form one of the three major divisions of the autonomic nervous system. The enteric nervous system innervates the gastrointestinal tract, the pancreas, and the gall bladder. It contains sensory neurons, interneurons, and motor neurons. Thus the circuitry can autonomously sense the tension and the chemical environment in the gut and regulate blood vessel tone, motility, secretions, and fluid transport. The system is itself governed by the central nervous system and receives both parasympathetic and sympathetic innervation. (Gene Ontology, GO_0048484)

Link: http://amigo.geneontology.org/amigo/term/GO_0048484
Set type: biological process
Association: gene-biological process associations from curated gene annotations
Measurement: association by literature curation

Genes (7):
EDNRB GDNF KIF26A PHACTR4 PHOX2B SOX10 SOX8
